Organism: Homo sapiens
Source: Alliance of Genome Resources disease annotations
Evidence codes: IAGP association of genotype and phenotype; IEA electronic annotation

Associated genes (2):
- HNF4A (hepatocyte nuclear factor 4 alpha): implicated, IAGP | implicated via orthology, IEA based on Hnf4 (Dme), Hnf4a (Mmu)
- HNF4G (hepatocyte nuclear factor 4 gamma): implicated via orthology, IEA based on Hnf4 (Dme)

Disease: maturity-onset diabetes of the young type 1
A maturity-onset diabetes of the young that has material basis in mutation in the HNF4A gene on chromosome 20.
Identifier: DOID:0111099
Synonyms: Diabetes Mellitus Type 2; Mild Juvenile Diabetes Mellitus; MODY1; MODY, Type 1
Parent terms: is a maturity-onset diabetes of the young
